Relations of Homo sapiens HCN4 in curated interaction databases, through Pathway Commons

HCN4 interacts with ABL1 (IntAct) [PMID 17474147]; FYN (IntAct) [PMID 17474147]; HCN1 (BioGRID) [PMID 12928435, 21456027, 33961781]; HCN2 (BioGRID/HPRD) [PMID 12928435, 33961781]; HCN3 (BioGRID) [PMID 12928435, 33961781]; KCNE2 (BioGRID) [PMID 12856183]; PEX5L (IntAct/DIP) [PMID 25800552]; UBQLN4 (HPRD) [PMID 16713569].
HCN4 is affected by 3',5'-cyclic AMP (IntAct) [PMID 14681455, 17178405, 19181406, 19555650, 20829353, 22006928 and 1 more].